microRNA set: GO0010008 endosome membrane
Species: Homo sapiens
Database: miEAA, miRWalk GO mature

microRNAs (140):
hsa-miR-324-5p, hsa-let-7f-5p, hsa-miR-95-3p, hsa-miR-425-5p, hsa-miR-101-3p, hsa-miR-128-3p, hsa-miR-24-3p, hsa-miR-193b-3p, hsa-miR-877-5p, hsa-miR-429, hsa-miR-9-5p, hsa-miR-26a-5p, hsa-miR-18a-3p, hsa-miR-19b-3p, hsa-miR-330-5p, hsa-miR-22-3p, hsa-miR-196a-5p, hsa-miR-141-3p, hsa-miR-125a-5p, hsa-miR-195-5p, hsa-miR-146b-5p, hsa-miR-652-3p, hsa-miR-26b-5p, hsa-let-7c-5p, hsa-miR-744-5p,
hsa-miR-92b-3p, hsa-miR-203a-3p, hsa-let-7i, hsa-miR-30c-5p, hsa-miR-296-5p, hsa-miR-30b-5p, hsa-miR-221-3p, hsa-miR-25-3p, hsa-miR-15a-5p, hsa-miR-328-3p, hsa-miR-197-3p, hsa-miR-29a-3p, hsa-miR-200a-3p, hsa-miR-185-5p, hsa-miR-548d-3p, hsa-miR-223-3p, hsa-miR-103a-3p, hsa-miR-769-3p, hsa-let-7b-5p, hsa-miR-222-3p, hsa-miR-331-3p, hsa-miR-34a-5p, hsa-miR-17-5p, hsa-miR-1227-3p, hsa-miR-181b-5p,
hsa-miR-27a-3p, hsa-miR-26b-3p, hsa-miR-130a-3p, hsa-miR-30d-5p, hsa-miR-205-5p, hsa-miR-1226-3p, hsa-miR-21-5p, hsa-miR-211-5p, hsa-miR-375-3p, hsa-let-7i-5p, hsa-miR-132-3p, hsa-miR-423-3p, hsa-miR-1287-5p, hsa-miR-146a-5p, hsa-miR-615-3p, hsa-miR-423-5p, hsa-miR-125b-5p, hsa-miR-3943, hsa-miR-301b-3p, hsa-miR-30a-5p, hsa-miR-148b-3p, hsa-miR-340-5p, hsa-miR-122-5p, hsa-mir-31, hsa-miR-589-5p,
hsa-miR-30c-2-3p, hsa-miR-1226-5p, hsa-miR-10a-5p, hsa-miR-204-5p, hsa-miR-19a-3p, hsa-miR-32-5p, hsa-miR-877-3p, hsa-miR-215-5p, hsa-miR-93-5p, hsa-let-7e-5p, hsa-miR-335-5p, hsa-miR-421, hsa-miR-378a-3p, hsa-miR-320a-3p, hsa-miR-100-5p, hsa-miR-760, hsa-miR-133a-3p, hsa-miR-374a-5p, hsa-miR-23a-3p, hsa-miR-192-5p, hsa-miR-92a-3p, hsa-miR-148b-5p, hsa-miR-542-5p, hsa-miR-183-5p, hsa-miR-199b-5p,
hsa-miR-130b-3p, hsa-miR-99a-5p, hsa-miR-15b-5p, hsa-miR-324-3p, hsa-miR-31-5p, hsa-miR-124-3p, hsa-miR-148a-3p, hsa-miR-200b-3p, hsa-miR-199a-5p, hsa-miR-149-5p, hsa-miR-181a-5p, hsa-miR-28-3p, hsa-miR-296-3p, hsa-miR-1-3p, hsa-miR-96-5p, hsa-miR-373-3p, hsa-miR-20a-5p, hsa-miR-7-5p, hsa-miR-23b-3p, hsa-miR-92a-1-5p, hsa-miR-200c-3p, hsa-miR-186-5p, hsa-miR-93-3p, hsa-miR-708-5p, hsa-miR-155-5p,
hsa-miR-484, hsa-let-7a-5p, hsa-miR-28-5p, hsa-miR-33a-5p, hsa-miR-326, hsa-miR-559, hsa-miR-98-5p, hsa-miR-218-5p, hsa-miR-106b-5p, hsa-miR-940, hsa-miR-3928-3p, hsa-miR-320b, hsa-miR-16-5p, hsa-miR-133b, hsa-miR-18a-5p
